# KANSL1L-AS1

Organism: Homo sapiens
Source: Enrichr library lncHUB lncRNA Co-Expression
Set type: genes whose expression correlates most with the named gene across public RNA-seq samples
Resource: https://amp.pharm.mssm.edu/lnchub/

Genes (100):
AGO3 ANKAR ANKRD36 ANKRD36B ANKRD44 ANKRD61 ARID1B ARL17A ARL17B ATAD2B ATM ATXN3 BAZ2B BDP1 BIRC6 BTBD18 C11orf65 C6orf163 CARF CCDC200 CD160 CHD9 DDX17 EBLN2 GCNT7
GPR52 HELB HELZ HMBOX1 INO80D KMT2C LRRC37A LRRC37A2 MBD5 MDM4 MPHOSPH9 MYSM1 N4BP2L2 NFAT5 NKTR NPIPB5 NPIPB6 NPIPB8 NPIPB9 NUTM2G OCLM OGT PHC3 PHIP PIKFYVE
POU5F2 PROX2 RBM33 RC3H1 RGL4 SHPRH SLC60A2 SMG1 SPATA31G1 SPDYE1 SPDYE16 SPDYE2 SPDYE21 SPDYE2B SPDYE5 SPDYE6 SPDYE9 SREK1 TAS2R13 TAS2R19 TAS2R20 TAS2R3 TAS2R30 TAS2R4 TAS2R43
TAS2R46 TAS2R50 TET2 TNRC6B TSSK4 TYW5 UBN2 USP34 VPS13A VPS13C ZBTB37 ZMYM6 ZNF141 ZNF207 ZNF26 ZNF292 ZNF451 ZNF460 ZNF493 ZNF518A ZNF546 ZNF782 ZNF808 ZNF81 ZNF852
